HLA-DMB (Homo sapiens): relations recorded in curated interaction databases

HLA-DMB interacts with ABCA2 (BioGRID) [PMID 33961781]; ABCB6 (BioGRID) [PMID 33961781]; ACSL4 (BioGRID) [PMID 33961781]; ACVR1B (BioGRID) [PMID 33961781]; AP3M1 (IntAct/BioGRID) [PMID 26186194, 28514442, 33961781]; ARFGEF1 (BioGRID) [PMID 33961781]; ARL5B (BioGRID) [PMID 33961781]; ATP1A3 (BioGRID) [PMID 33961781]; CANX (BioGRID) [PMID 33961781]; CD63 (BioGRID/HPRD) [PMID 9759843]; CD74 (IntAct/HPRD) [PMID 8574855, 21131964]; CD82 (BioGRID/HPRD) [PMID 9759843]; CHRNA4 (BioGRID) [PMID 33961781]; CLGN (BioGRID) [PMID 33961781]; CTPS2 (BioGRID) [PMID 33961781]; CUL3 (IntAct/BioGRID) [PMID 21988832]; CYP51A1 (BioGRID) [PMID 33961781]; DECR2 (BioGRID) [PMID 33961781]; DHRS7 (BioGRID) [PMID 26186194]; DHRS7B (BioGRID) [PMID 33961781]; DPM2 (HPRD) [PMID 11591653]; EXTL3 (BioGRID) [PMID 33961781]; FASTKD1 (BioGRID) [PMID 33961781]; FDFT1 (BioGRID) [PMID 33961781]; HLA-DMA (BIND/IntAct/DIP/HPRD) [PMID 8574855, 9768757, 21131964, 23222639, 23260142].
HLA-DMB interacts with HLA-DOA (IntAct/DIP) [PMID 23222639]; HLA-DOB (IntAct/DIP/HPRD) [PMID 9311912, 23222639]; HLA-DQB1 (BioGRID) [PMID 33961781]; HLA-DRA (IntAct/BioGRID/HPRD) [PMID 8920889, 12932352, 21131964, 23260142, 26186194, 28514442 and 1 more]; HLA-DRB1 (IntAct) [PMID 21131964]; HTR3A (BioGRID) [PMID 33961781]; KLRC3 (BioGRID) [PMID 33961781]; MBP (IntAct) [PMID 21131964]; MDM2 (IntAct/BioGRID) [PMID 21988832]; METTL9 (BioGRID) [PMID 33961781]; ODR4 (BioGRID) [PMID 33961781]; PDZD8 (BioGRID) [PMID 33961781]; PHOSPHO1 (BioGRID) [PMID 26186194, 33961781]; PREB (BioGRID) [PMID 33961781]; PSEN2 (IntAct/BioGRID) [PMID 29997244]; RAB29 (BioGRID) [PMID 33961781]; RDH11 (BioGRID) [PMID 33961781]; RETSAT (BioGRID) [PMID 33961781]; SLC12A2 (BioGRID) [PMID 33961781]; SLC25A29 (BioGRID) [PMID 33961781]; SLC27A3 (BioGRID) [PMID 33961781]; SLC27A6 (BioGRID) [PMID 33961781]; SLC30A9 (BioGRID) [PMID 33961781]; SMPD2 (BioGRID) [PMID 33961781]; TAPBP (BioGRID) [PMID 33961781].
HLA-DMB interacts with TCTN2 (IntAct/BioGRID) [PMID 28514442, 33961781]; TEAD1 (IntAct/BioGRID) [PMID 21988832]; TEX264 (BioGRID) [PMID 33961781]; THEM6 (BioGRID) [PMID 33961781]; TMBIM6 (BioGRID) [PMID 33961781]; TMEM67 (BioGRID) [PMID 33961781]; TUBA1A (BioGRID) [PMID 33961781]; UFSP2 (BioGRID) [PMID 33961781]; VRK2 (BioGRID) [PMID 33961781].